Organism: Homo sapiens
Source: miEAA, miRPathDB WikiPathways mature

microRNAs (9):
hsa-miR-130b-3p, hsa-miR-101-3p, hsa-miR-582-5p, hsa-miR-548e-5p, hsa-miR-604, hsa-miR-125b-5p, hsa-miR-497-5p, hsa-miR-15b-5p, hsa-miR-30a-5p

microRNA set: mir-124 predicted interactions with cell cycle and differentiation
